Organism: Mus musculus
Source: Gene Ontology annotations (part 1 of 2)
Aspect: biological process
Further genes annotated only to more specific terms: 962
Evidence codes: IBA biological aspect of ancestor; IC inferred by curator; IDA direct assay; IEA electronic annotation; IGI genetic interaction; IMP mutant phenotype; IPI physical interaction; ISA sequence alignment; ISO sequence orthology; ISS sequence or structural similarity; NAS non-traceable author statement; TAS traceable author statement

Genes annotated directly (416):
- Six1: involved in, IMP PMID:17300925; IMP PMID:17592144; IDA PMID:19962975; IDA PMID:20696153; 2 more
- Runx1: involved in, IDA PMID:21151104; ISS; ISO
- Irf6: involved in, IDA PMID:19036739
- Mesp1: involved in, IDA PMID:18593560
- Lhx3: involved in, IDA PMID:10593900
- Aff1: acts upstream of or within, IDA PMID:9365243
- Zfp318: involved in, IDA PMID:16446156; IBA
- Mef2d: acts upstream of or within, IDA PMID:9738004 | involved in, ISO
- Taf12: involved in, NAS PMID:18206972
- Pax6: involved in, IDA PMID:20592023; IEA; ISO
- Ppara: acts upstream of or within, IMP PMID:15007068 | involved in, IMP PMID:12955147; ISO; IEA
- Sox10: acts upstream of or within, IMP PMID:17084361 | involved in, IDA PMID:21610032; IDA PMID:24204311; IDA PMID:27532821; ISO; 1 more
- Foxp1: involved in, IMP PMID:20711475
- Gata5: acts upstream of or within, IDA PMID:9119112 | involved in, IEA
- Zscan21: acts upstream of or within, IDA PMID:1284028 | involved in, IEA
- Tgfb3: involved in, IMP PMID:14691138; ISS; ISO
- Npas3: involved in, IDA PMID:7743923
- Ifnar1: involved in, IMP PMID:24598055
- Mef2c (myocyte enhancer factor 2C): acts upstream of or within, IMP PMID:9162005; IDA PMID:9738004 | involved in, IDA PMID:11554755; IDA PMID:14515274; IDA PMID:21610032; ISO
- Cited2: involved in, IDA PMID:10593900; IDA PMID:15475956; IDA PMID:16619037; IDA PMID:17537799; 5 more
- Sf3b3: involved in, NAS PMID:18206972
- Ogt: involved in, NAS PMID:24842875
- Fgf1: involved in, TAS PMID:20299672
- Sertad1: acts upstream of or within, IDA PMID:16098148
- Sox9: acts upstream of or within, IDA PMID:15778499; IMP PMID:17084361 | involved in, IDA PMID:9119111; IEA; ISO
- Mcrs1: involved in, NAS PMID:24842875; ISO
- Foxc1: acts upstream of or within, ISO PMID:11237714 | involved in, ISS; IEA; ISO
- Pim1: involved in, IMP PMID:18438430
- Foxo1: acts upstream of or within, IDA (has input Zfp125) PMID:29320745 | involved in, ISS; ISO; IEA
- Banp: involved in, IMP PMID:22978699
- Hdac4: involved in, IMP PMID:19109424
- Osr2: involved in, IMP PMID:19389375; IMP PMID:17547533
- Mitf: acts upstream of or within, IDA PMID:14575687 | involved in, IEA; ISO
- Zfhx3: involved in, IMP PMID:26232227; IEA; ISO
- Mrtfb: acts upstream of or within, IDA PMID:15798203
- Nr4a3: involved in, IDA PMID:12709428
- Fgf7: involved in, IDA PMID:17394208
- Msl1: acts upstream of or within, ISO | involved in, IMP PMID:24842875; IEA; ISO
- Esrrg: involved in, IDA PMID:12715898
- Psmd9 (proteasome (prosome, macropain) 26S subunit, non-ATPase, 9): involved in, ISO; ISS PMID:10567574; ISS PMID:16293776
- Rnf6: acts upstream of or within, IDA PMID:11971979 | involved in, IBA; IEA; ISO
- Nr0b2: acts upstream of or within, ISO PMID:27471003
- Nr1d1: involved in, IMP PMID:18565334; ISO
- Nr4a2: acts upstream of or within, IDA PMID:8961274
- Sgf29: involved in, NAS PMID:18206972
- Srf (serum response factor): acts upstream of or within, IDA (has input Cdk16) PMID:20534669 | involved in, IMP (has input Actg2) PMID:19797053; ISO; IEA
- Otx2: involved in, IMP PMID:11291865
- Foxo4: acts upstream of or within, IDA PMID:12048180; IDA PMID:14966295
- Myrf: involved in, IDA PMID:19596243; IMP PMID:22956843; IBA
- Ror2: involved in, IDA PMID:18215320
- Mbd3: involved in, NAS PMID:19927129
- Gata6: acts upstream of or within, IDA PMID:11733512; IDA PMID:8660897; IDA PMID:9738004 | involved in, IEA; ISO
- Tmsb4x: involved in, TAS PMID:20299672
- Hes1: involved in, IMP PMID:12208538
- Kmt2a: involved in, IDA PMID:21113167; ISS; IBA; IEA; 1 more
- Fgf2: involved in, TAS PMID:20299672
- Ptf1a: acts upstream of or within, IDA PMID:17938243 | involved in, IDA PMID:11279116
- Irf8 (interferon regulatory factor 8): acts upstream of or within, IPI with Zbtb17 PMID:18045875
- Nr5a1 (nuclear receptor subfamily 5, group A, member 1): acts upstream of or within, IDA PMID:12730328 | involved in, IMP PMID:19301398; ISO; IEA
- Sohlh1: acts upstream of or within, IDA PMID:16690745
- Cdk2: acts upstream of or within, IGI with Ccna2 (positively regulates DNA-templated transcription) PMID:16137671
- Sf3b5: involved in, NAS PMID:18206972
- Ing2: acts upstream of or within, IDA PMID:16098148 | involved in, IBA; IEA; ISO
- Ebf1: acts upstream of or within, IDA PMID:12139918
- Gata3: acts upstream of or within, IDA PMID:11093124 | involved in, IMP PMID:16319112; IMP PMID:19112489; IDA PMID:20636338; IEA; 1 more
- Pim2: involved in, IMP PMID:18438430
- Insr (insulin receptor): involved in, IGI with Igf1r PMID:23300479
- Trim24: acts upstream of or within, IGI with Rxra PMID:7744009
- Taf10: involved in, NAS PMID:18206972
- Nr1d2 (nuclear receptor subfamily 1, group D, member 2): involved in, IMP PMID:19682428
- Rbpjl: acts upstream of or within, IDA PMID:17938243; IDA PMID:9111338
- Ahr: acts upstream of or within, IDA PMID:1313028 | involved in, IDA PMID:20106950; IEA
- Glis1: acts upstream of or within, IDA PMID:12042312
- Taf5l: involved in, NAS PMID:18206972
- Psrc1: involved in, IMP PMID:17310996
- Pcbd1: acts upstream of or within, ISO PMID:1763325
- Zfp516: involved in, IDA PMID:25578880
- Klf1: involved in, IDA PMID:19251649; IEA; ISO
- Lbh: acts upstream of or within, IDA PMID:11336496 | involved in, IBA; IEA; ISO
- Nfkbia: acts upstream of or within, IMP PMID:18505784
- Foxk1: involved in, IDA PMID:8007964; IEA; ISO
- Morf4l2: involved in, NAS PMID:27153538
- Zp3: involved in, IDA PMID:18667753
- Bmal1 (basic helix-loop-helix ARNT like 1): involved in, IDA PMID:12397359; IDA PMID:18316400; IDA PMID:19299583; IDA PMID:19605937; 11 more
- Tcea1: acts upstream of or within, IDA PMID:12761297
- Mrgbp: involved in, NAS PMID:27153538
- Neurod1: acts upstream of or within, IDA PMID:12368292 | involved in, IDA PMID:14697366
- Tada1: involved in, NAS PMID:18206972
- Ikbkb: acts upstream of or within, ISO PMID:15790681
- Zfp423: involved in, IMP PMID:20547764; IBA; ISO
- Snai1: involved in, IDA PMID:12832491; IEA; ISO
- Capn3 (calpain 3): involved in, IMP (has input Cflar; has input Bcl2; has input Bcl2l1) PMID:18073330; IEA; ISO
- Ing1: acts upstream of or within, IDA PMID:16098148 | involved in, IBA
- Wnt3a: acts upstream of or within, IDA PMID:9356179 | involved in, IDA PMID:18929644
- Esrrb: involved in, IDA PMID:20534447; IMP PMID:23019124
- Prkcq: acts upstream of or within, IDA PMID:15790681; ISA PMID:15790681
- Lhx2: involved in, IDA PMID:10593900; IMP PMID:22734700
- Pdx1: acts upstream of or within, IDA PMID:12368292 | involved in, ISO; IEA
- Tead4 (TEA domain family member 4): involved in, IDA PMID:26902285
- Zic1 (zinc finger protein of the cerebellum 1): involved in, IDA PMID:11053430; IDA PMID:11238441; IDA PMID:15465018
- Sox8 (SRY (sex determining region Y)-box 8): acts upstream of or within, IMP PMID:17084361 | involved in, IDA PMID:11875113; IDA PMID:16582099; IEA
- Pax3: acts upstream of or within, ISO PMID:11863357
- Eny2: involved in, NAS PMID:18206972; IEA; ISS; ISO
- Cited4: acts upstream of or within, IDA PMID:12504852 | involved in, IBA
- Eaf2: acts upstream of or within, IDA PMID:12761297
- Pparg (peroxisome proliferator activated receptor gamma): acts upstream of or within, IDA PMID:14744933; IDA PMID:15684432 | involved in, IDA PMID:21035761; ISO
- Vps72: involved in, NAS PMID:27153538
- Rbbp4: involved in, NAS PMID:19927129
- Clock: involved in, IDA PMID:12397359; IDA PMID:12738229; IDA PMID:18316400; IDA PMID:19299583; 9 more
- Gli2: acts upstream of or within, IDA PMID:15614767; IDA PMID:17328886; IMP PMID:18590716 | involved in, IDA PMID:16254602; IMP PMID:17035233; ISO
- Ebf2: acts upstream of or within, IDA PMID:12139918
- Smarca5: acts upstream of or within, TAS PMID:11980720; IMP PMID:16880268
- Rfx7: involved in, IDA PMID:29967452
- Max: involved in, IDA PMID:20434984; IEA; ISO
- Gata1 (GATA binding protein 1): involved in, IDA PMID:24245781; IEA; ISO
- Usp22: involved in, NAS PMID:18206972; IEA; ISO
- Npas2: involved in, IDA PMID:18316400; IDA PMID:24048828; IMP PMID:25212631; IEA; 1 more
- Mrtfa (myocardin related transcription factor A): acts upstream of or within, IDA PMID:12019265; IDA PMID:15798203
- Chd3: involved in, NAS PMID:19927129
- Sox11: involved in, IMP PMID:18423449; IMP PMID:20147379; IDA PMID:21527504
- Lhx1: involved in, IMP PMID:11291865; IMP PMID:16216236; IGI with Lhx5 PMID:17166926; IMP PMID:17610272; 1 more
- Pias2: involved in, ISO | acts upstream of or within, IDA PMID:17623776
- Hes5: involved in, IMP PMID:12208538
- Wnt6 (WNT family member 6): acts upstream of or within, IDA PMID:9356179
- Pou3f3: acts upstream of or within, ISO PMID:9632656 | involved in, IMP PMID:12925600; ISS; ISO; IEA
- Pgr: involved in, ISO | acts upstream of or within, IDA (occurs in granulosa cell; has input Rhox8) PMID:23536368; IMP (occurs in granulosa cell; has input Rhox8) PMID:23536368
- Rfx3: involved in, IDA PMID:20413507; IEA; ISO
- Kat2b: acts upstream of or within, IDA PMID:15509593; IDA PMID:15647252 | involved in, NAS PMID:18206972
- Etv1: acts upstream of or within, IDA PMID:15466854 | involved in, IEA
- Msl3: acts upstream of or within, ISO | involved in, IMP PMID:24842875; IEA; ISO
- Cebpa: acts upstream of or within, IDA PMID:17213233
- Mapre3: involved in, IMP PMID:17310996
- Arid1a: involved in, ISS; IBA; ISO
- Spi1: acts upstream of or within, IDA PMID:15100295 | involved in, ISO; IEA
- Ppargc1a: acts upstream of or within, IDA PMID:14744933; IDA PMID:15681609 | involved in, IMP PMID:20661474; ISO; IEA
- Nfatc2: acts upstream of or within, ISO PMID:15790681
- Tfcp2: acts upstream of or within, TAS PMID:11073954
- Elk1: acts upstream of or within, IDA PMID:15896720; ISO PMID:15790681 | involved in, IEA; ISO
- Neurog3: involved in, IDA PMID:19759004
- Irx6: acts upstream of or within, IDA (has input Rcvrn) PMID:23172916
- Smo: involved in, IMP PMID:24548465
- Wnt4: acts upstream of or within, IDA PMID:9356179 | involved in, IDA PMID:11283799; IMP PMID:19301398; ISS; IEA; 1 more
- Epc1: involved in, NAS PMID:27153538
- Hdac2: involved in, NAS PMID:19927129
- Topors (topoisomerase I binding, arginine/serine-rich): acts upstream of or within, IGI with Trp53 PMID:15735665
- Tcf3: acts upstream of or within, IGI with Tcf3 PMID:12070084 | involved in, ISS; ISO; IEA
- Inhba: involved in, IGI with Inhbb PMID:14551263; IEA; ISO
- Smad4: acts upstream of or within, IDA PMID:15282343 | involved in, IEA; ISO
- Ruvbl1: involved in, NAS PMID:27153538; IEA; ISO
- Tnf: acts upstream of or within, IDA PMID:12761567 | involved in, IEA; ISO; ISO PMID:15790681
- Ctnnb1: acts upstream of or within, IDA PMID:10631168; IDA PMID:12551949; IMP (positively regulates DNA-templated transcription; has input Lef1) PMID:15866163; IMP (positively regulates DNA-templated transcription; has input Hnf1a) PMID:15866163; 4 more | involved in, IDA PMID:12949260; IMP PMID:19112489; IEA; ISO
- Ifng: acts upstream of or within, IDA PMID:14568984
- Gdf2: involved in, IMP PMID:20406889; IEA; ISO
- Ikzf1: acts upstream of or within, IDA PMID:7969165
- Sox4: involved in, IDA PMID:20596238; IDA PMID:21527504; IEA; ISO
- Gatad2b (GATA zinc finger domain containing 2B): involved in, NAS PMID:19927129
- Mef2a: acts upstream of or within, IDA PMID:12097321 | involved in, ISO
- Zfpm2: involved in, IMP PMID:19301398; TAS PMID:20299672
- Gcm1: acts upstream of or within, ISO PMID:27917469
- Mafa: acts upstream of or within, IDA PMID:12368292
- Sp1: acts upstream of or within, IDA PMID:15282343; IDA PMID:15589828; ISO PMID:14580349 | involved in, IDA PMID:24030830; ISO
- Foxh1: involved in, IDA PMID:10349617; IEA; ISO
- Pou3f1: involved in, IDA PMID:15713637
- Supt20: involved in, NAS PMID:18206972
- Wdr5: involved in, NAS PMID:24842875
- Shh: acts upstream of or within, IDA PMID:9356179 | involved in, IDA PMID:12399320; IEA; ISO
- Msl2: acts upstream of or within, ISO | involved in, IMP PMID:24842875
- Arnt: acts upstream of or within, IDA PMID:15363889; ISO PMID:11782478 | involved in, IEA
- Gatad2a: involved in, NAS PMID:19927129
- Nr4a1: acts upstream of or within, IDA PMID:14657025; IDA PMID:8961274
- Pknox1: involved in, TAS PMID:17875925
- Klf15: acts upstream of or within, IDA PMID:12097321 | involved in, IEA
- Yeats4: involved in, NAS PMID:27153538
- Grhl3: acts upstream of or within, IDA PMID:12666198
- Hinfp: involved in, IMP PMID:19590016; ISS; IEA; ISO
- Camk4 (calcium/calmodulin-dependent protein kinase IV): acts upstream of or within, IMP PMID:10964952 | involved in, ISO
- Rhog: acts upstream of or within, ISO
- Mta1: involved in, NAS PMID:19927129
- Sox7: acts upstream of or within, IDA PMID:15220343; IDA PMID:19515696
- Ddit3 (DNA-damage inducible transcript 3): involved in, IDA PMID:21159964; ISO; IEA
- Foxp3: acts upstream of or within, IDA (positively regulates DNA-templated transcription; has input Ctla4) PMID:17028180; IDA (positively regulates DNA-templated transcription; has input Tnfrsf18) PMID:17028180; IDA (positively regulates DNA-templated transcription; has input Il2ra) PMID:17028180 | involved in, IMP PMID:17377532; ISS; IEA; ISO
- Cited1: involved in, IDA PMID:17938205; IDA PMID:9811838; ISS; IBA; 2 more
- Hnf4a: acts upstream of or within, IDA (has input Pla2g12b) PMID:27471003; IDA PMID:9408084; IDA PMID:9421506 | involved in, IDA PMID:30555544; IEA; ISO
- Morf4l1: involved in, NAS PMID:27153538
- Zfp90: involved in, IMP PMID:21284946; IBA; ISO; IEA
- Tead1: involved in, IDA PMID:26902285; ISO
- Ncoa1: acts upstream of or within, ISO PMID:11891224 | involved in, ISS; ISO
- Sox17: acts upstream of or within, IDA PMID:15220343; IDA PMID:19515696
- Creb3l2: involved in, IDA PMID:19767744; IEA; ISO
- Tfap2a: involved in, IDA PMID:15475956; ISS; ISO
- Nkx2-1: acts upstream of or within, IGI with Wwtr1 (has input Sftpc) PMID:14970209 | involved in, IDA PMID:15356023; IDA PMID:22356123; ISO; IEA
- Atmin: involved in, IMP PMID:22167198; IEA; ISO
- Myocd: acts upstream of or within, IDA PMID:15798203 | involved in, IEA; ISO
- Pax8: involved in, IMP PMID:12435636; IDA PMID:12441357; IMP PMID:12586753; IGI with Pax2 PMID:16319112; 5 more
- Abra: acts upstream of or within, IDA PMID:15798203
- Maged1: involved in, IMP PMID:19268530
- Kpna2: acts upstream of or within, ISO
- Foxk2: involved in, IDA PMID:29861159; IDA PMID:30700909; IEA; ISO
- Inpp5k: involved in, IDA (has input Aqp2; occurs in metanephric collecting duct; has input Avpr2; occurs in metanephric collecting duct) PMID:21938401
- Hnf1a: acts upstream of or within, IMP (has input Fech) PMID:10617683; IDA PMID:10631168; IDA (has input Fabp1) PMID:10852923; IDA PMID:10852923; 17 more | involved in, IDA PMID:11269503; IMP PMID:12367519; IDA PMID:30555544; IEA; 1 more
- Pou1f1 (POU domain, class 1, transcription factor 1): acts upstream of or within, IDA PMID:11891224 | involved in, ISO; IEA
- Cebpb: acts upstream of or within, IDA PMID:15870285; ISO PMID:27812542
- Sox18: acts upstream of or within, IDA PMID:10742113; IDA PMID:11179689; IDA PMID:14634005; IDA PMID:18931657; 1 more | involved in, IDA PMID:11554755
- Meaf6: involved in, NAS PMID:27153538
- Pou5f1: acts upstream of or within, IDA PMID:1967980
- Creb1: involved in, IGI with Crebl2 PMID:21728997
- Notch1 (notch 1): acts upstream of or within, IDA PMID:9111338 | involved in, IDA PMID:12666205; IDA PMID:20547764; IEA; ISO
- Il4: involved in, IDA PMID:20696860; IBA; ISO
- Rorc: involved in, IDA PMID:21628546; IDA PMID:23723244
- Sox6 (SRY (sex determining region Y)-box 6): acts upstream of or within, IDA PMID:17084361
- Hnf1b: acts upstream of or within, IDA PMID:15067314; IDA PMID:15509593; IDA PMID:15647252; IDA PMID:1673925; 1 more | involved in, IEA; ISS; ISO
- Btrc: involved in, IMP PMID:18782782
- Nfil3: involved in, IMP PMID:29653076
- Ep400: involved in, NAS PMID:27153538
- Scand1: acts upstream of or within, IDA PMID:10393183
- Hand2: acts upstream of or within, IGI with Tcf3 PMID:12070084; IDA PMID:16145670
- Yaf2: involved in, IEA; ISS; ISO
- Pbx4: involved in, IC PMID:17875925
- Ddx5: acts upstream of or within, IDA PMID:15464984
- Hcfc1: involved in, NAS PMID:24842875; ISO
- Cand1: involved in, ISS; ISO; IEA
- Mta3: involved in, NAS PMID:19927129
- Rela: acts upstream of or within, IDA PMID:14568984; IMP PMID:18505784; TAS PMID:9120401 | involved in, IDA PMID:21131967; IDA (has input RNAcentral:URS000075C557_10090) PMID:30522932; IDA PMID:35087169; IEA; 1 more
- Mlxipl: involved in, IDA PMID:15163635
- Patz1 (POZ (BTB) and AT hook containing zinc finger 1): acts upstream of or within, IDA PMID:10669750
- Taf7: involved in, NAS PMID:18206972
- Atf5: involved in, ISS; ISO; IEA
- Trp53: acts upstream of or within, IDA PMID:15735665; IGI with Topors PMID:15735665; IDA PMID:16044147 | involved in, IEA; ISO
- Etv4: acts upstream of or within, IDA PMID:15466854; IPI with Usf1 PMID:15466854 | involved in, IEA
- Eya1: involved in, IDA PMID:17785448
- Atxn7l3: involved in, NAS PMID:18206972; ISS; IBA; IEA; 1 more
- Tcf12: acts upstream of or within, IDA PMID:1321336 | involved in, IEA
- Rhox5: acts upstream of or within, IDA (occurs in granulosa cell; has input Rhox8) PMID:23536368; IMP (occurs in granulosa cell; has input Rhox8) PMID:23536368
- Srebf1: involved in, IDA PMID:11090130; ISO; IEA
- Gli3: acts upstream of or within, IDA PMID:17328886 | involved in, IDA PMID:11053430; IMP PMID:17400206; IMP PMID:24548465
- Usf1: acts upstream of or within, IDA PMID:15466854
- Cnbp: involved in, IDA PMID:12706888
- Pitx2: acts upstream of or within, IMP PMID:17767158
- Gata4: acts upstream of or within, IDA PMID:14978031 | involved in, IDA PMID:12845333; IDA PMID:17975667; IEA; ISO
- Klf5: acts upstream of or within, IMP PMID:12101409
- Mta2: involved in, NAS PMID:19927129
- Rbbp7 (retinoblastoma binding protein 7, chromatin remodeling factor): involved in, NAS PMID:19927129
- Myog (myogenin): acts upstream of or within, IDA PMID:17904117
- Nfatc1: acts upstream of or within, ISO PMID:14749367 | involved in, ISO
- Smad3: acts upstream of or within, IDA PMID:15282343; IDA PMID:15464984 | involved in, IEA; ISO
- Ccna2: acts upstream of or within, IGI with Cdk2 (positively regulates DNA-templated transcription) PMID:16137671; IMP (positively regulates DNA-templated transcription) PMID:16137671
- Arnt2: involved in, IDA PMID:8657146; IEA
- E2f3: acts upstream of or within, IDA PMID:12893818
- Ncoa6: acts upstream of or within, IDA PMID:10681503; IDA PMID:12556486
- Tfdp1: acts upstream of or within, IDA PMID:11331592
- Ebf3: acts upstream of or within, IDA PMID:12139918 | involved in, ISO
- Fgf10: involved in, IDA PMID:17394208
- Wnt5a: involved in, IDA PMID:18929644; IEA; ISO
- Usf2: acts upstream of or within, IDA PMID:15466854
- Kat8: involved in, IMP PMID:24842875; NAS PMID:24842875; ISS; IEA; 1 more
- Prdm16: acts upstream of or within, IDA PMID:28930673 | involved in, IDA PMID:18483224; IDA PMID:19641492; ISS; IEA; 1 more
- Elk3: acts upstream of or within, IDA PMID:20304071
- Klf7: acts upstream of or within, IDA PMID:15964824 | involved in, IEA
- Mbd2: involved in, NAS PMID:19927129
- Tfe3: acts upstream of or within, IDA PMID:15994295 | involved in, IDA PMID:27913603; IMP PMID:29146937; IEA; ISO
- Pbrm1: involved in, TAS PMID:20299672
- Kat2a (K(lysine) acetyltransferase 2A): involved in, NAS PMID:18206972; ISS; ISO
- Phf20 (PHD finger protein 20): involved in, NAS PMID:24842875
- Nr1h3: involved in, IMP PMID:11090130; IEA; ISO
- Taf2: involved in, NAS PMID:18206972
- Foxc2: involved in, IDA PMID:9169153; IEA; ISO; ISS PMID:9169153
- Myod1: acts upstream of or within, IDA PMID:12782625; IDA PMID:15520228; IDA PMID:17904117
- Tgfb1: acts upstream of or within, IDA PMID:15100250; IDA PMID:15282343 | involved in, IEA; ISO
- Chd4 (chromodomain helicase DNA binding protein 4): involved in, NAS PMID:19927129
- Fezf2: involved in, IMP PMID:20431123
- Ssbp3 (single-stranded DNA binding protein 3): involved in, IMP PMID:15857913
- Mtf1: acts upstream of or within, IMP PMID:10952993
- Rorb: involved in, IDA PMID:16574740; ISO
- Tbx3: acts upstream of or within, IMP (positively regulates DNA-templated transcription; has input Lbh) PMID:17473172 | involved in, IEA
- Plcb1: involved in, IDA PMID:15849202
- Zfp326: acts upstream of or within, IDA PMID:10798446
- Zkscan17: involved in, IDA PMID:17521633
- Rfxap: acts upstream of or within, IDA PMID:11486010
- Egr1: acts upstream of or within, IMP PMID:17202132 | involved in, IDA PMID:12689920; IMP PMID:26471974; IDA PMID:7720589; ISO; 1 more
- Hoxa11: involved in, IDA PMID:17785448
- Taf4 (TATA-box binding protein associated factor 4): involved in, NAS PMID:18206972
- Prkaa1: involved in, IDA PMID:20647423
- Fezf1: involved in, IMP PMID:20431123
- Taf9: involved in, NAS PMID:18206972
- Pbxip1: acts upstream of or within, IDA PMID:30659184; IMP PMID:30659184
- Irf3: involved in, IMP PMID:27129230; IEA
- Hdac1: involved in, NAS PMID:19927129; IEA; ISO
- Yap1: involved in, IMP PMID:26902285; IEA; ISO
- Crebl2: involved in, IMP PMID:21728997
- Mbtd1: involved in, NAS PMID:27153538
- Rxra: acts upstream of or within, IGI with Trim24 PMID:7744009 | involved in, TAS PMID:20299672; IEA
- Phip: involved in, IDA PMID:17636024; IEA
- Fam170a: involved in, IDA PMID:22231842; IEA; ISO
- Tcf7l2: involved in, IMP PMID:19168596
- Mafb: involved in, IDA PMID:11823429
- Bmp4: involved in, TAS PMID:20406889; ISS; IEA; ISO
- Grhl2: involved in, IMP PMID:22955271
- Actl6a (actin-like 6A): involved in, NAS PMID:27153538; IEA; ISO
- Nfyb: acts upstream of or within, IDA PMID:15601870
- Tbx21 (T-box 21): involved in, IMP PMID:15662016; IMP PMID:19805038; IDA PMID:21690296; IMP PMID:23616576; 2 more
- Zic3: involved in, IDA PMID:11053430
- Tbx20 (T-box 20): acts upstream of or within, IDA PMID:15843407; IDA PMID:15843409 | involved in, IEA
- Dmap1: involved in, NAS PMID:27153538
- Runx2: acts upstream of or within, IDA PMID:12551949 | involved in, IMP (has input Laptm5) PMID:31545469; ISO
- Klf4: involved in, IDA PMID:16954384; IDA PMID:19816951; IEA; ISO
- Foxa2: involved in, IMP PMID:11291865; ISO
- Pitx3 (paired-like homeodomain transcription factor 3): involved in, IDA PMID:19144721
- Foxm1: involved in, IMP PMID:17101782; ISO
- Scx: involved in, IDA PMID:19828133; IDA PMID:7743923; ISO
- Eomes: involved in, IEA; ISS
- Tfeb: acts upstream of or within, IDA PMID:15994295 | involved in, IDA PMID:29146937; IEA; ISO
- Mdk: involved in, IMP PMID:10096022
- Ptges2: acts upstream of or within, IDA PMID:12050152
- Glis2: involved in, IDA PMID:11741991
- Nkx2-5: acts upstream of or within, IDA PMID:11572777; IDA PMID:14978031 | involved in, IEA; ISO
- Foxo3: acts upstream of or within, IDA PMID:12048180 | involved in, IDA PMID:18054315; IDA PMID:18054316; IEA; ISO

GO term: positive regulation of DNA-templated transcription
Any process that activates or increases the frequency, rate or extent of cellular DNA-templated transcription.
Identifier: GO:0045893
Synonyms: positive regulation of cellular transcription, DNA-dependent; positive regulation of transcription, DNA-dependent; positive regulation of transcription, DNA-templated; up regulation of transcription, DNA-dependent; up-regulation of transcription, DNA-dependent; upregulation of transcription, DNA-dependent
Parent terms: is a regulation of DNA-templated transcription; is a positive regulation of RNA biosynthetic process
Regulates: positively regulates DNA-templated transcription
Child terms with annotated genes: positive regulation of DNA-templated transcription, elongation (65); positive regulation of mating-type specific transcription, DNA-templated (1); positive regulation of transcription by RNA polymerase I (35); positive regulation of transcription by RNA polymerase II (1350); positive regulation of transcription by RNA polymerase III (22); carbon catabolite activation of transcription (2); positive regulation of termination of DNA-templated transcription (5); positive regulation of transcription by transcription factor localization (1); positive regulation of piRNA transcription (1); positive regulation of miRNA transcription (58); positive regulation of mitochondrial transcription (3); positive regulation of DNA-templated transcription initiation (77)
